Organism: Homo sapiens
Source: Enrichr library Orphanet Augmented 2021
Set type: genes associated with a disease
Resource: http://www.orphadata.org/

Genes (101):
AC110926, ADGRE5, ANKRD55, ANXA2R, AP003068, AP1M1, APBA3, APOBEC3D, ARPC1B, ATP8B3, BEND2, BLOC1S3, BTN3A2, C5AR2, CARD19, CASS4, CATSPER1, CCL5, CCND3, CD226, CHST12, CIDECP1, CNR2, CTSW, DAND5,
DOK1, DUSP28, EMP3, F2RL3, FAM78A, FERMT3, FLT3LG, FXYD5, GAB3, GFI1B, GIPC3, GMFG, GP5, GP9, HLX, HPCAL1, ICAM2, IFITM2, IL27RA, INGX, ITGA2B, KLF2, LAT, LIX1L, LY6G5C,
LY6G6F, LYL1, MAP3K7CL, MAP4K2, MAX, MFSD2B, MLKL, MOB3A, MPIG6B, ORAI1, PABIR3, PADI4, PARVB, PDLIM2, PEAK3, PPM1F, PRXL2C, PSPN, PTCRA, PTGIR, RAB29, RASA3, RASSF1, RFLNB, RGS10,
RGS19, RHD, RHOG, RILPL2, SH2B3, SH3BGRL3, SHOX, SIPA1, SLA2, SLC25A45, SLC4A1, SRGN, ST3GAL2, STARD8, STK10, SWSAP1, TANGO2, TBXA2R, TGFB1, TMEM91, TPST2, TRAPPC5, TRIM58, U2AF1L4, USE1,
ZNF414

Gene set: Bleeding diathesis due to thromboxane synthesis deficiency ORPHA:220443
